# podocalyxin

Organism: Homo sapiens
Source: Harmonizome dataset GeneRIF Biological Term Annotations
Set type: biological term
Association: gene-biological term associations from literature-supported statements describing functions of genes
Measurement: association by literature curation

Genes (13):
CD2AP, WT1, NHERF1, FLT3LG, NPHS2, EZR, SLC2A3, CLIC5, ARHGEF7, SYNPO, ACTN4, RAC1, PODXL
